Organism: Homo sapiens
Source: Enrichr library CCLE Proteomics 2020
Set type: proteins with high abundance in a cell line or tissue by mass spectrometry
Resource: https://portals.broadinstitute.org/ccle

Genes (631):
AAMP AATF ABCF2 ABT1 ACTR5 ADAMTS3 ADGRB1 ADGRE5 ADIPOR2 ADM ADRM1 AFG2B AGFG1 AHCYL1 AHSA1 AKAP10 AKAP12 ALG10 ALG8 ANAPC7 ANKRD24 ANKRD39 ANLN AP4S1 AP5Z1
AQR AREL1 ARFGAP1 ARHGEF39 ARMCX5 ATAD5 ATF6 ATP5MF-PTCD1 ATP5PF ATRIP ATXN7L2 AUP1 AURKA AURKB BAZ2A BCL2L12 BCORL1 BCS1L BET1 BOP1 BRF1 BRIX1 BSG BUB1 C12orf57
C18ORF21 C1QBP C2CD4C C2orf42 CACTIN CAV1 CAVIN1 CC2D2A CCDC137 CCDC59 CCL20 CCNA2 CCNB1 CCNC CCND2 CCNE2 CCNT1 CD7 CDC20 CDC27 CDCA2 CDCA3 CDCA7 CDCA8 CDK17
CDK5RAP1 CDK9 CDKN3 CEBPZ CEP135 CEP43 CEP83 CERS5 CETN2 CFAP36 CGAS CHAF1A CHAF1B CHCHD5 CHD8 CHPT1 CHURC1-FNTB CIP2A CITED2 CLCC1 CLDN1 CLPB CLSPN CMSS1 CMTM6
CNN2 COIL COMMD6 COMMD8 COX17 COXFA4L3 CPNE5 CPNE6 CRIPT CSDE1 CSNK1D CTNNBL1 CUL1 CWC22 CWC25 DAPK3 DAXX DCAF13 DCAF4 DCAF8 DCAF8L2 DCUN1D4 DDX10 DDX11 DDX18
DDX20 DDX21 DDX23 DDX27 DDX31 DDX47 DDX49 DDX5 DDX52 DDX55 DDX56 DENND5B DHDDS DHODH DHX16 DHX30 DHX33 DHX34 DHX36 DHX37 DHX38 DHX57 DHX8 DIMT1 DISP1
DLGAP5 DNAJC21 DNTTIP2 DPP9 DROSHA DUSP11 DUSP12 DUSP23 DVL1 DYNC2LI1 EBNA1BP2 ECD EDRF1 EEF1G EEF2 EFCAB5 EIF3A EIF3B EIF5B ELAC2 ELFN1 EMG1 ENC1 ERCC6L EREG
ERRFI1 ESF1 ESPL1 EVC2 EXO1 FAM50B FASTKD2 FASTKD3 FGFR4 FHOD1 FKBP4 FLT1 FMNL1 FOXM1 FOXP2 FSD1 FTSJ3 FXR2 FYRD1 GALNT16 GAREM1 GEMIN4 GEMIN5 GID8 GIMAP4
GLE1 GNE GNL2 GON4L GPAT4 GPATCH4 GPRC5A GRAMD1B GRB14 GSTA4 GTPBP4 HASPIN HAX1 HEATR1 HEATR6 HELB HEXIM1 HFE HJURP HOXC10 HOXD11 HROB HSP90AB1 IFT43 IGF2BP1
IGHMBP2 IMP3 IMP4 ING2 INO80B INTS14 IPO4 IPO7 IRF2BPL ISG20L2 ISY1 ITSN2 JPT1 KCNMA1 KCP KDM2A KDM5A KIF18B KIF2C KIF4A KIF4B KIN KLF10 KLF16 KLHL11
KMT5B KNSTRN KPNA2 KPNA4 KRR1 KTN1 KXD1 LARP4 LAS1L LONRF2 LRPPRC LRRC8C LUZP1 LYAR LYRM4 MAGEA10 MAGEA2 MAGEA6 MAGEA8 MAK16 MANEA MAP2K3 MAP3K11 MAP3K6 MAP7D1
MAP7D3 MCM10 MCRS1 MED12 MED12L MED13L MED21 MED24 MED27 MED31 MED9 MEF2D MEP1A METTL2A MICA MICB MITD1 MKLN1 MNAT1 MPHOSPH10 MRPL55 MRTO4 MTERF1 MTF1 MTHFD1L
MTMR7 MTNAP1 MTO1 MTREX MTRF1L MUTYH MYBBP1A MYC MYCBP NCAPD2 NCAPG NCBP3 NCOA7 NDC1 NDUFAF7 NEFM NFKB2 NFKBIA NGDN NIFK NIP7 NKAP NKRF NKX2-5 NLRC5
NOA1 NOC2L NOC3L NOL10 NOL11 NOL6 NOL7 NOL9 NOLC1 NOM1 NOP14 NOP2 NOP9 NOTCH2 NPHP3 NRK NSA2 NSRP1 NUCLEOLIN NUFIP2 NUP155 NUP188 NUP205 NUP93 NUS1
NYNRIN OGFR OLR1 ORC2 OXA1L PAK1IP1 PAPOLG PCDHB7 PCGF1 PDCD11 PDCL3 PDSS1 PES1 PFDN2 PFDN4 PFDN5 PHF20 PHF23 PHLDB3 PLK1 PLPP2 PLS3 PMS2CL PNMA2 PNO1
PNPT1 POC5 POLD4 POLE POLR1E POLR2A POLR2B POLRMT POP4 PPAN PPIG PPIL4 PPP1R18 PPP1R9B PPP6R3 PRELID1 PRELID3B PREPL PRMT5 PRORP PRPF3 PRPF6 PRR11 PRRX1 PSMA5
PSMB9 PSRC1 PTBP1 PTDSS2 PTGES PTPN2 PWP1 PWP2 PYGL R3HDM2 RAB31 RAD18 RASSF1 RASSF3 RBKS RBL1 RBM19 RBM28 RBM34 RBM38 RBMX2 RECQL REL RESF1 REXO1
RLIM RMP64 RNF111 RNF25 RNF4 RPF1 RPF2 RPL22 RPL7L1 RPP38 RPS19BP1 RPUSD2 RRP1 RRP15 RRP36 RRP7A RRP9 RRS1 RSBN1 RSL1D1 RSL24D1 RTTN SACK1D SAMD8 SCAMP3
SDAD1 SDHAF3 SEMA4B SEMA4C SENP3 SENP8 SETD9 SFSWAP SGO2 SGPP1 SHC1 SHC4 SHCBP1 SIRT6 SLC25A26 SLC25A33 SLC25A36 SLC25A44 SLC25A52 SLC29A1 SLC35F2 SLC46A1 SLC4A7 SLC9A3 SLIRP
SLITRK4 SMIM12 SNAPC1 SNRNP200 SOCS2 SOX17 SPAG5 SPATA2 SPIRE1 SPOCK2 SPON2 SPOUT1 SRD5A3 SRFBP1 STARD7 STAT3 STEEP1 STOML2 STRA13 STRAP STX10 STX4 SUV39H1 SYNPO2L SZT2
TAGLN2 TAP1 TAP2 TAPBP TBL3 TCEAL2 TCEAL9 TCOF1 TEAD4 TENM1 TENT4B TEP1 TFB2M TFIP11 TFPI2 TGIF1 TGOLN2 THADA THOC1 THOC2 THOC5 TICAM1 TIGAR TIMELESS TIMM8A
TIMM8B TIMM9 TINF2 TIPIN TMC7 TMEM177 TMEM209 TMEM237 TMEM39B TMEM67 TMEM92 TNFRSF1A TNXB TOB2 TOP2A TPM2 TPM3 TRA2A TRDMT1 TRIP12 TRMT10C TROAP TRPC1 TSR1 TTBK1
TTC14 TTC31 TTC4 TTF1 TTK TWNK TYROBP UBE2C UBE2G2 UBE2S UBE4B UBIAD1 UBL7 UBQLN4 UBTF URB1 URB2 USP36 USP39 USP9Y UTP11 UTP14A UTP15 UTP18 UTP20
UTP25 UTP3 UTP4 UTP6 VCP VMA21 VMP1 VRK2 VWA5A WBP11 WDHD1 WDR12 WDR3 WDR35 WDR36 WDR43 WDR46 WDR70 WDR75 WDR77 WDR87 WDR89 WRAP53 WRAP73 WWP1
XAB2 XAGE1A XK YARS2 YME1L1 ZBTB11 ZBTB2 ZBTB24 ZBTB32 ZBTB39 ZBTB7A ZCCHC7 ZCCHC9 ZCRB1 ZDHHC16 ZFR ZGPAT ZMYM1 ZNF205 ZNF217 ZNF394 ZNF593 ZNF639 ZNF689 ZNF771
ZNF813 ZNF821 ZNF823 ZNHIT6 ZXDB ZYX

Set: NCIH23 LUNG TenPx20
